basophil differentiation
Rattus norvegicus, Gene Ontology annotations

The process in which a relatively unspecialized myeloid precursor cell acquires specialized features of a basophil cell.

Identifier: GO:0030221
Synonyms: basophil cell differentiation
Parent terms: is a granulocyte differentiation
Aspect: biological process
Evidence codes: IEA electronic annotation; ISO sequence orthology

Genes annotated directly (2):
- Gata1 (GATA binding protein 1): involved in, IEA; ISO
- Tal1 (TAL bHLH transcription factor 1, erythroid differentiation factor): involved in, ISO
